RNAi_-666_22143885
Homo sapiens, Harmonizome dataset ESCAPE Omics Signatures of Genes and Proteins for Stem Cells

Study: PMID:22143885
Set type: PubMedID
Association: gene-PubMedID associations by PubMedID of publication reporting gene signature
Measurement: association by data aggregation

Genes (10):
- FBXL12 (F-box and leucine rich repeat protein 12)
- STYXL2 (serine/threonine/tyrosine interacting like 2)
- CCDC122 (coiled-coil domain containing 122)
- EPHB4 (EPH receptor B4)
- CA3 (carbonic anhydrase 3)
- AFDN (afadin, adherens junction formation factor)
- CAPN10 (calpain 10)
- PTPN11 (protein tyrosine phosphatase non-receptor type 11)
- ABCA12 (ATP binding cassette subfamily A member 12)
- LAMTOR3 (late endosomal/lysosomal adaptor, MAPK and MTOR activator 3)
